GO term: rRNA methyltransferase activity
Species: Pseudomonas aeruginosa PAO1
Database: Gene Ontology annotations
Description: Catalysis of the transfer of a methyl group from S-adenosyl-L-methionine to a nucleoside residue in an rRNA molecule. The methyl group can be transfered to the nucleobase or to the ribose group of the nucleoside.
Identifier: GO:0008649
Parent terms: is a RNA methyltransferase activity; is a S-adenosylmethionine-dependent methyltransferase activity; is a catalytic activity, acting on a rRNA
Child terms with annotated genes: rRNA (adenine) methyltransferase activity (4); rRNA (cytosine) methyltransferase activity (5); rRNA (guanine) methyltransferase activity (7); rRNA (uridine) methyltransferase activity (4); rRNA (pseudouridine) methyltransferase activity (1)
Aspect: molecular function
Evidence codes: IEA electronic annotation

Genes annotated directly: enables, IEA (4):
PA0017, PA4627, PA5019, rsmG

Further genes annotated to more specific terms (17):
ksgA, ftsJ, PA4420, PA1563, PA4936, PA0419, PA0370, PA3680, PA3840, PA3806, rlmD, PA3048, PA4617, PA5071, PA4422, PA4004, PA0354
